# SHMAC4

Organism: Homo sapiens
Source: Harmonizome dataset DepMap CRISPR Gene Dependency
Set type: cell line
Association: gene-cell line associations by sensitivity of cell line to gene knockdown
Measurement: relative cell proliferation

Prostate Adenocarcinoma cell line (Cancer Dependency Map)

Genes (252):
CHMP1B, NR3C1, YIPF6, SACK1H, NDUFS6, UBE3A, AMPD2, RAD23B, ADAM10, AXIN1, RNF114, PINX1, PXK, SLC7A6, SNX15, VPS26C, SACK1D, ATPAF2, DMAC2, VTA1, CCDC77, SNAI2, COX14, TNFAIP3, MALSU1,
HDAC6, COQ10B, NDUFAF5, INAFM1, TFG, GTPBP10, SLPI, BLM, CORO1C, DMAC1, NME6, DDI2, HTR3A, UQCC2, NGLY1, HCCS, GEN1, MRRF, NFE2L1, CD44, NDUFAF6, TP63, SNX17, ADIPOR1, MAPK14,
VPS35L, CATIP, SPG21, PET100, COX8C, MRPL52, ARHGAP10, NUBPL, FOXRED1, MTERF3, NFU1, CFAP73, UQCC1, C1orf74, VPS26A, PSMF1, COMMD2, SMARCC1, TRIR, RNF25, ACSM2B, RNASEH1, COX16, COQ7, MRPL30,
MRPL13, ACTR5, ITGA6, ITGA3, USB1, TNS4, ECSIT, POGK, VPS36, PET117, ITGB1, COMMD4, FKBPL, MRPS33, FASTKD5, STK11IP, LYZL6, NDUFB5, STAU1, RMND1, NDUFAF7, GRSF1, BOLA3, CYB5D1, CCDC51,
HMMR, ACAD9, NDUFB2, SPAG7, SLC31A1, COX8A, CMC1, SDSL, NDUFA10, TRPM1, MED23, TNP2, SUCO, PDSS2, NDUFS7, NARS2, NDUFV2, ZNF479, SCO2, RBM18, SLC30A9, TIMMDC1, ANAPC13, MTERF4, RPS6KB2,
COX19, IBA57, COQ5, TP53BP1, EGLN1, GDAP2, NDUFS3, COMMD3, RMI2, LIG3, CREB1, ARID4B, GFM2, DRG2, RASAL1, OLA1, PDE12, NDUFA5, NDUFA1, TMEM132D, POLG2, GADD45GIP1, MRPS17, OSBPL9, SNX27,
DDX28, PDSS1, COX15, GATB, NCDN, DNAJC19, GAB1, COA6, TSFM, NGRN, TIMM17A, EGFR, SLC7A1, NDUFAF4, FICD, ARID4A, NDUFC1, TEAD1, NSRP1, MRPL2, ERCC6L, MRPL11, TMEM127, ECPAS, IST1,
COA3, TFB1M, KEAP1, C6orf136, CYLD, PUM1, GPRIN3, SLMAP, ATP5PO, PYURF, CCNC, EXOC4, MRPL22, DLG5, DHX30, YBEY, SREBF1, NDUFA9, MRPL54, NDUFA3, MRPS18C, NDUFB11, CXXC1, GTPBP8, DCP2,
SNX20, CEP85, CDC50A, TIPARP, CCDC22, COX10, TMEM126B, TMEM219, TUFM, ITGB4, NDUFAF3, GHRL, SETD2, KDM4A, CYB5B, RC3H1, MRPL40, TRUB2, ASH2L, UAP1, HARS2, FAM167B, OR5L2, SCO1, SFN,
MRPS9, PKN2, ARHGEF7, RAPGEFL1, POLG, MIPEP, HIGD2A, TRIT1, AKT1, ERAL1, RRAGC, TCIRG1, AURKAIP1, TGIF1, MRPL20, REXO2, MRPS28, ZNF2, ATAD3B, COX4I1, INTS13, AMOTL1, DARS2, MMACHC, TEFM,
MRPS7, WDR20

Link: https://depmap.org/portal/cell_line/ACH-001648
